Heavy metal poisoning
Homo sapiens, Enrichr library Rare Diseases GeneRIF Gene Lists

Set type: genes associated with a disease
Resource: https://www.ncbi.nlm.nih.gov/gene/about-generif

Genes (54):
JAK2 MTHFR GRIN2A HSPA1L MGP MT2A SNCA ITPKC CUBN NQO1 COMT GCLM HFE XPO5 CPOX CYP2D7 PLSCR1 MMP9 SOD2 GSTP1 CYP1A1 APOE AGTR1 ESR1 LRP2
ALAD TGFB1 HSPA1B INHBB HMBS NOS3 PPARGC1A EDN1 SLC22A6 SLC39A8 ARSA PTGS2 ADRB2 GSTM1 GCLC EPO SLC15A2 BDNF SLC30A10 DRD4 CYP2D6 SLC6A4 MT1A TRPC1 PTPN1
GSTT1 HPRT1 ATP13A2 VDR
